Kinase: NUAK1 (NUAK family kinase 1)
Species: Homo sapiens
Database: KEA3, BioGRID 2021 library
Content: binding partners from BioGRID

Interacting proteins (28):
FBXW11, S100A8, PPP1CB, TNIP2, CUL1, PPP1R12A, PLK1, USP9X, IGHA2, PRKAR1A, KRT77, PPP1R12B, S100A9, FASN, LATS1, PPP1CC, APP, SRRM2, PRPSAP1, FBXO25, PRKAA1, ELAVL1, VIRMA, FLT3, BTRC,
TP53, SKP1, PPP1R12C
